Disease: nephrotic syndrome type 24
Species: Homo sapiens
Database: Alliance of Genome Resources disease annotations
Description: A familial nephrotic syndrome characterized by onset of proteinuria and hypoalbuminemia in early childhood, although onset in the second decade has been reported. that has material basis in homozygous or compound heterozygous mutation in the DAAM2 gene on chromosome 6p21.
Identifier: DOID:0061194
Synonyms: DAAM2-RELATED CONDITION; NPHS24
Parent terms: is a autosomal recessive disease; is a familial nephrotic syndrome
Evidence codes: IAGP association of genotype and phenotype

Associated genes (1):
- DAAM2 (dishevelled associated activator of morphogenesis 2): implicated, IAGP
